Organism: Homo sapiens
Source: Probes & Drugs

Targets (5):
- CLK4 (CDC like kinase 4): inhibitor; biochemical pActivity 7.07
- BMPR2 (bone morphogenetic protein receptor type 2): inhibitor; biochemical pActivity 7.8
- TBK1 (TANK binding kinase 1): biochemical pActivity 6.55
- RAF1 (Raf-1 proto-oncogene, serine/threonine kinase): inhibitor; biochemical pActivity 7.34
- CDC42 (cell division cycle 42): inhibitor; biochemical pActivity 7.03

Compound: GW406108X
